# pole cell migration (GO:0007280)

Organism: Drosophila melanogaster
Source: FlyEnrichr library GO Biological Process 2018
Set type: genes annotated to a Gene Ontology biological process

Genes (25):
- 14-3-3epsilon (14-3-3epsilon)
- abd-A (abdominal A)
- Abd-B (Abdominal B)
- AdamTS-A (ADAM metallopeptidase with thrombospondin type 1 motif A)
- byn (brachyenteron)
- Cerk (Ceramide kinase)
- disp (dispatched)
- eya (eyes absent)
- foi (fear-of-intimacy)
- gus (gustavus)
- hh (hedgehog)
- Hmgcr (HMG Coenzyme A reductase)
- htl (heartless)
- Mulk (Multi-substrate lipid kinase)
- nanos (nanos)
- pgc (polar granule component)
- pum (pumilio)
- shg (shotgun)
- tin (tinman)
- tor (torso)
- Tre1 (Trapped in endoderm 1)
- wntD (wnt inhibitor of Dorsal)
- wun (wunen)
- wun2 (wunen-2)
- zfh1 (Zn finger homeodomain 1)
